# DCAF11

Organism: Homo sapiens
Source: miEAA, miRTarBase mature

microRNAs (23):
- hsa-miR-4457
- hsa-miR-590-5p
- hsa-miR-4695-5p
- hsa-miR-7106-5p
- hsa-miR-1321
- hsa-miR-4756-5p
- hsa-miR-6511a-5p
- hsa-miR-1827
- hsa-miR-5681a
- hsa-miR-6760-5p
- hsa-miR-765
- hsa-miR-21-5p
- hsa-miR-3612
- hsa-miR-27b-5p
- hsa-miR-1910-3p
- hsa-miR-346
- hsa-miR-4739
- hsa-miR-650
- hsa-miR-2467-3p
- hsa-miR-335-5p
- hsa-miR-4286
- hsa-miR-6878-5p
- hsa-miR-320a-3p
